microRNA set: TANK
Species: Homo sapiens
Database: miEAA, miRTarBase mature

microRNAs (37):
hsa-miR-6851-5p, hsa-miR-30a-5p, hsa-miR-6086, hsa-miR-25-3p, hsa-miR-32-5p, hsa-miR-4789-5p, hsa-miR-500a-3p, hsa-miR-363-3p, hsa-miR-30d-5p, hsa-miR-3689d, hsa-miR-6516-5p, hsa-miR-5011-5p, hsa-miR-362-3p, hsa-miR-4789-3p, hsa-miR-30c-5p, hsa-miR-92b-3p, hsa-miR-6499-3p, hsa-miR-4756-3p, hsa-miR-5186, hsa-miR-329-3p, hsa-miR-30e-5p, hsa-miR-665, hsa-miR-3941, hsa-miR-4468, hsa-miR-6134,
hsa-miR-92a-3p, hsa-miR-377-5p, hsa-miR-367-3p, hsa-miR-6083, hsa-miR-455-3p, hsa-miR-8485, hsa-miR-6880-5p, hsa-miR-603, hsa-miR-190a-3p, hsa-miR-6840-3p, hsa-miR-30b-5p, hsa-miR-7847-3p
